Impaired myocardial contractility
Homo sapiens, Human Phenotype Ontology gene annotations

Identifier: HP:0006670
Parent terms: is a Reduced systolic function

Genes with this phenotype in their diseases (10):
- ABCC9 (ATP binding cassette subfamily C member 9): dilated cardiomyopathy 1O (OMIM:608569, 3/3)
- ALPK3 (alpha kinase 3): cardiomyopathy, familial hypertrophic 27 (OMIM:618052, 1/1)
- CACNA1S (calcium voltage-gated channel subunit alpha1 S): Hypokalemic periodic paralysis (ORPHA:681); Thyrotoxic periodic paralysis (ORPHA:79102)
- CSRP3 (cysteine and glycine rich protein 3): dilated cardiomyopathy 1M (OMIM:607482)
- DSP (desmoplakin): Lethal acantholytic erosive disorder (ORPHA:158687, occasional)
- GABRA3 (gamma-aminobutyric acid type A receptor subunit alpha3): Thyrotoxic periodic paralysis (ORPHA:79102)
- JUP (junction plakoglobin): Lethal acantholytic erosive disorder (ORPHA:158687, occasional)
- KCNE3 (potassium voltage-gated channel subfamily E regulatory subunit 3): Hypokalemic periodic paralysis (ORPHA:681)
- KCNJ18 (potassium inwardly rectifying channel subfamily J member 18): Thyrotoxic periodic paralysis (ORPHA:79102)
- SCN4A (sodium voltage-gated channel alpha subunit 4): Hypokalemic periodic paralysis (ORPHA:681)
